# LAMP2

Organism: Homo sapiens
Source: miEAA, miRTarBase mature

microRNAs (35):
hsa-miR-377-3p hsa-miR-548aj-5p hsa-miR-6746-3p hsa-miR-32-5p hsa-miR-873-5p hsa-miR-124-3p hsa-miR-4438 hsa-miR-103a-3p hsa-miR-548c-3p hsa-miR-424-5p hsa-miR-4537 hsa-miR-6838-5p hsa-miR-92b-3p hsa-miR-3914 hsa-miR-606 hsa-miR-548f-5p hsa-miR-7151-3p hsa-miR-15b-5p hsa-miR-8485 hsa-miR-6849-3p hsa-miR-1276 hsa-miR-16-5p hsa-miR-4279 hsa-miR-92a-3p hsa-miR-497-5p
hsa-miR-548g-5p hsa-miR-3152-3p hsa-miR-451b hsa-miR-195-5p hsa-miR-548p hsa-miR-15a-5p hsa-miR-27a-3p hsa-miR-548x-5p hsa-miR-140-3p hsa-miR-21-5p
